GOBP_ENTEROENDOCRINE_CELL_DIFFERENTIATION
Mus musculus, MSigDB 2026.2.Mm, GO biological process

enteroendocrine cell differentiation

Exact source: GO:0035883

Members (42):
- Arx (aristaless related homeobox)
- Ascl1 (achaete-scute family bHLH transcription factor 1)
- Bad (BCL2-associated agonist of cell death)
- Bmal1 (basic helix-loop-helix ARNT like 1)
- Bmp4 (bone morphogenetic protein 4)
- Bmp5 (bone morphogenetic protein 5)
- Bmp6 (bone morphogenetic protein 6)
- Cdh2 (cadherin 2)
- Cdk6 (cyclin dependent kinase 6)
- Cftr (CF transmembrane conductance regulator)
- Clock (clock circadian regulator)
- Dll1 (delta like canonical Notch ligand 1)
- Gata6 (GATA binding protein 6)
- Hes1 (hes family bHLH transcription factor 1)
- Ier3ip1 (immediate early response 3 interacting protein 1)
- Insm1 (insulinoma-associated 1)
- Men1 (multiple endocrine neoplasia 1)
- Mir214 (microRNA 214)
- Mir375 (microRNA 375)
- Mir503 (microRNA 503)
- Mir541 (microRNA 541)
- Mir7-1 (microRNA 7-1)
- Mnx1 (motor neuron and pancreas homeobox 1)
- Neurod1 (neurogenic differentiation 1)
- Neurog3 (neurogenin 3)
- Nkx2-2 (NK2 homeobox 2)
- Nkx6-1 (NK6 homeobox 1)
- Pax4 (paired box 4)
- Pax6 (paired box 6)
- Pdpk1 (3-phosphoinositide dependent protein kinase 1)
- Pdx1 (pancreatic and duodenal homeobox 1)
- Percc1 (proline and glutamate rich with coiled coil 1)
- Rbm4 (RNA binding motif protein 4)
- Reg1 (regenerating islet-derived 1)
- Rfx3 (regulatory factor X, 3 (influences HLA class II expression))
- Rfx6 (regulatory factor X, 6)
- Rheb (Ras homolog enriched in brain)
- Sidt2 (SID1 transmembrane family, member 2)
- Smo (smoothened, frizzled class receptor)
- Vhl (von Hippel-Lindau tumor suppressor)
- Wnt5a (WNT family member 5A)
- Zfp800 (zinc finger protein 800)
